# negative regulation of the force of heart contraction

Organism: Macaca mulatta
Source: Gene Ontology annotations
Aspect: biological process
Evidence codes: IEA electronic annotation

Any process that decreases the force of heart muscle contraction.

Genes annotated directly (1):
- ATP2B4 (ATPase plasma membrane Ca2+ transporting 4): involved in, IEA

Identifier: GO:0098736
Parent terms: is a regulation of the force of heart contraction
